Organism: Arabidopsis thaliana
Source: Gene Ontology annotations
Aspect: biological process
Further genes annotated only to more specific terms: 389
Evidence codes: IBA biological aspect of ancestor; IDA direct assay; IEA electronic annotation; IMP mutant phenotype

Genes annotated directly (11):
- AT4G22120 (ERD (early-responsive to dehydration stress) family protein): involved in, IDA PMID:24503647
- AT5G17850 (Sodium/calcium exchanger family protein): involved in, IBA
- CAX1 (cation exchanger 1): involved in, IMP PMID:12566577; IMP PMID:28645169; IEA
- CAX11 (cation exchanger 11): involved in, IBA
- CAX3 (cation exchanger 3): involved in, IMP PMID:19098009; IMP PMID:28645169; IEA
- CAX7 (calcium exchanger 7): involved in, IBA
- CAX9 (cation exchanger 9): involved in, IBA; IEA
- CCX4 (cation calcium exchanger 4): acts upstream of or within, IDA PMID:18775974 | involved in, IBA; IEA
- CXIP1 (CAX interacting protein 1): acts upstream of or within, IDA PMID:12480930
- CXIP2 (CAX-interacting protein 2): acts upstream of or within, IDA PMID:12480930
- OEP37 (chloroplast outer envelope protein 37): acts upstream of or within, IDA PMID:16624824 | involved in, IEA; IBA

Genes annotated directly: involved in, IEA (72):
AT1G16310 AT1G29020 AT1G29025 AT1G51610 AT1G53210 AT1G79520 AT2G04620 AT2G34020 AT2G34030 AT2G47830 AT3G12100 AT3G58060 ATCHX1 ATCHX13 ATCHX5 ATCHX7 ATCHX8 CAX2 CAX4 CAX5 CAX6 CHX10 CHX11 CHX12 CHX14
CHX15 CHX16 CHX17 CHX18 CHX19 CHX2 CHX20 CHX21 CHX23 CHX24 CHX25 CHX26 CHX27 chx28 CHX3 CHX4 CHX6A CHX6B CHX9 HKT1 HMA1 HMA2 HMA3 HMA4 HMA5
KEA1 KEA2 KEA3 KEA4 KEA5 KEA6 MTP11 MTPA1 MTPA2 MTPB1 NHX1 NHX2 NHX3 NHX4 NHX5 NHX6 NHX8 PAA1 PAA2 RAN1 SOS1 ZAT

Complexes and other annotated entities (3):
- CAX1 homodimer: involved in, IMP PMID:12566577
- CAX1-CAX3 complex: involved in, IMP PMID:28645169
- CAX3 homodimer: involved in, IMP PMID:19098009

GO term: monoatomic cation transport
The directed movement of a monoatomic cation, into, out of or within a cell, or between cells, by means of some agent such as a transporter or pore. Monatomic cations (also called simple cations) are positively charged ions consisting of exactly one atom.
Identifier: GO:0006812
Parent terms: is a monoatomic ion transport
Child terms with annotated genes: metal ion transport (294); monoatomic cation transmembrane transport (427)
